Organism: Homo sapiens
Source: Harmonizome dataset GeneRIF Biological Term Annotations
Set type: biological term
Association: gene-biological term associations from literature-supported statements describing functions of genes
Measurement: association by literature curation

Genes (20):
- AGER (advanced glycosylation end-product specific receptor)
- APOE (apolipoprotein E)
- AZU1 (azurocidin 1)
- CD36 (CD36 molecule (CD36 blood group))
- ENPP3 (ectonucleotide pyrophosphatase/phosphodiesterase 3)
- FLT1 (fms related receptor tyrosine kinase 1)
- G6PD (glucose-6-phosphate dehydrogenase)
- HIF1A (hypoxia inducible factor 1 subunit alpha)
- HMGB1 (high mobility group box 1)
- HP (haptoglobin)
- IL10RA (interleukin 10 receptor subunit alpha)
- KLKB1 (kallikrein B1)
- LTA (lymphotoxin alpha)
- NPPB (natriuretic peptide B)
- PLAUR (plasminogen activator, urokinase receptor)
- RHCE (Rh blood group CcEe antigens)
- RHD (Rh blood group D antigen)
- TNF (tumor necrosis factor)
- VEGFA (vascular endothelial growth factor A)
- XPNPEP2 (X-prolyl aminopeptidase 2)

Set: transfusion
